Organism: Danio rerio
Source: Alliance of Genome Resources disease annotations
Evidence codes: IEA electronic annotation

Associated genes (2):
- ubap1la (ubiquitin associated protein 1-like a): implicated via orthology, IEA based on UBAP1L (Hsa)
- ubap1lb (ubiquitin associated protein 1-like b): implicated via orthology, IEA based on UBAP1L (Hsa)

Disease: Zeitz-Han retinal dystrophy
A retinal degeneration that is characterized by a variable retinal phenotypes, predominantly described as rod-cone dystrophy with some patients clinically diagnosed as having retinitis pigmentosa, but also including cases of cone-rod and cone dystrophy and that has material basis in homozygous or compound heterozygous mutation in the ubiquitin-associated protein (UBAP1L) gene on chromosome 15q22.
Identifier: DOID:0081462
Synonyms: RETINAL DYSTROPHY, ZEITZ-HAN TYPE
Parent terms: is a retinal degeneration
